gga-miR-6699-5p
Gallus gallus, miRDB v6.0

Method: targets predicted by MirTarget, scored from 50 to 100; a score above 80 is most likely real

Predicted targets, score 80 to 90 (41):
- UBE2V1 (ubiquitin conjugating enzyme E2 V1)
- LOC428870 (cytosolic phospholipase A2 epsilon-like)
- HERPUD2 (HERPUD family member 2)
- PRR15L (proline rich 15 like)
- MARCHF5 (membrane associated ring-CH-type finger 5)
- SLC35B1 (solute carrier family 35 member B1)
- PUSL1 (pseudouridylate synthase-like 1)
- PDE6H (phosphodiesterase 6H)
- DACH1 (dachshund family transcription factor 1)
- DIAPH2 (diaphanous related formin 2)
- EEF1AKMT1 (eukaryotic translation elongation factor 1 alpha lysine methyltransferase 1)
- ARIH2 (ariadne RBR E3 ubiquitin protein ligase 2)
- ERCC8 (ERCC excision repair 8, CSA ubiquitin ligase complex subunit)
- MOB3B (MOB kinase activator 3B)
- LCOR (ligand dependent nuclear receptor corepressor)
- BTBD9 (BTB domain containing 9)
- WBP4 (WW domain binding protein 4)
- OTUD7A (OTU deubiquitinase 7A)
- ZMPSTE24 (zinc metallopeptidase STE24)
- NRXN1 (neurexin 1)
- TGIF1 (TGFB induced factor homeobox 1)
- FBXL3 (F-box and leucine rich repeat protein 3)
- PDE7A (phosphodiesterase 7A)
- SLC19A3 (solute carrier family 19 member 3)
- TBC1D32 (TBC1 domain family member 32)
- PTPDC1 (protein tyrosine phosphatase domain containing 1)
- TRAF3 (TNF receptor associated factor 3)
- HMBS (hydroxymethylbilane synthase)
- PIK3R3 (phosphoinositide-3-kinase regulatory subunit 3)
- RAB39A (RAB39A, member RAS oncogene family)
- INCENP (inner centromere protein)
- MARCKSL1 (MARCKS like 1)
- G3BP2 (G3BP stress granule assembly factor 2)
- LARGE1 (LARGE xylosyl- and glucuronyltransferase 1)
- ITK (IL2 inducible T-cell kinase)
- CUL4B (cullin 4B)
- CENPL (centromere protein L)
- ISCA1 (iron-sulfur cluster assembly 1)
- A4GALT (alpha 1,4-galactosyltransferase)
- CYYR1 (cysteine and tyrosine rich 1)
- CADM3 (cell adhesion molecule 3)

Predicted targets, score 90 to 100 (14):
ITGBL1, GOLGA3, SMARCA5, ANAPC5, EDIL3, LOC107053361, AHCTF1, TAC1, RNF223, HNRNPDL, ARMC1, NUBPL, IL8L1, PIK3R1

Transcript models since retired from RefSeq, score 80 or more (35):
- XM_004937311
- XM_004938613
- XM_004940975
- XM_004944548
- XM_004948161
- XM_004949588
- XM_015273372
- XM_015275673
- XM_015277594
- XM_015278017
- XM_015278018
- XM_015278019
- XM_015278020
- XM_015278021
- XM_015278022
- XM_015278023
- XM_015278025
- XM_015278026
- XM_015278027
- XM_015278029
- XM_015278033
- XM_015279003
- XM_015279004
- XM_015280718
- XM_015283736
- XM_015284946
- XM_015285681
- XM_015286157
- XM_015287818
- XM_015287823
- XM_015296314
- XM_015296798
- XM_015299237
- XM_417333
- XM_417589
